# Neurodevelopmental Disorder with or without Autistic Features and/or Structural Brain Abnormalities

Organism: Rattus norvegicus
Source: Rat Genome Database disease ontology annotations
Evidence codes: ISO sequence orthology

An early-onset neurologic disorder characterized by global developmental delay, poor or absent speech and language development, and behavioral abnormalities reminiscent of autism spectrum disorder or Angelman syndrome. (OMIM)

Genes annotated directly (1):
- Nova2 (NOVA alternative splicing regulator 2): ISO from OMIM; ISO from ClinVar PMID:25741868

Identifier: DOID:9001712
Synonyms: NEDASB; NOVA2-RELATED CONDITION
Parent terms: is a autistic disorder; is a Neurodevelopmental Disorders; is a Nervous System Malformations
